Organism: Homo sapiens
Source: Harmonizome dataset Reactome Pathways 2014
Set type: pathway

Genes (89):
ACSM1, ACSM2A, ACSM2B, ACSM4, ACSM5, AHCY, BPNT1, CNDP2, COMT, CYP1A2, GCLC, GCLM, GGCT, GGT1, GGT2P, GGT3P, GGT5, GGT6, GGT7, GLYAT, GLYATL1, GLYATL2, GSS, GSTA1, GSTA2,
GSTA3, GSTA4, GSTA5, GSTM1, GSTM2, GSTM3, GSTM4, GSTM5, GSTO1, GSTO2, GSTP1, GSTT1, GSTT2, GSTT2B, GSTZ1, HPGDS, MAT1A, MAT2A, MAT2B, MGST1, MGST2, MGST3, MTR, MTRR, NAT1,
NAT2, NNMT, OPLAH, PAPSS1, PAPSS2, SLC26A1, SLC26A2, SLC35B2, SLC35B3, SLC35D1, SULT1A1, SULT1A2, SULT1A3, SULT1B1, SULT1C2, SULT1C4, SULT1E1, SULT2A1, SULT2B1, SULT4A1, TPMT, UGDH, UGP2, UGT1A1, UGT1A3,
UGT1A4, UGT1A5, UGT1A6, UGT1A7, UGT1A8, UGT1A9, UGT2A1, UGT2B10, UGT2B11, UGT2B15, UGT2B17, UGT2B28, UGT2B4, UGT2B7

Gene set: Defective OPLAH causes 5-oxoprolinase deficiency (OPLAHD)
